Life stage: 297 min post first-cleavage Ce
Species: Caenorhabditis elegans
Database: WormBase development annotations
Description: The time period encompassing the 297th minute post first cleavage at 20 Centigrade with respect to Sulston's lineage tree.
Identifier: WBls:0000408
Parent terms: is a occurrent; is a C. elegans life stage occurring during enclosing embryo; part of enclosing embryo Ce

Genes expressed at this stage: WBPaper00040986 (72):
- cdc-5L (Cell division cycle 5-like protein)
- pbrm-1 (Bromo domain-containing protein;HMG box domain-containing protein)
- lsy-27 (Zinc finger protein lsy-27)
- elt-6 (Transcription factor elt-6)
- cep-1 (Transcription factor cep-1)
- mir-57 (ncRNA)
- nhr-25 (Nuclear hormone receptor family member nhr-25)
- cnd-1 (Neurogenic differentiation factor 1)
- mnm-2 (Zinc finger protein mnm-2)
- gadr-1 (pseudo)
- pgp-3 (Multidrug resistance protein pgp-3)
- zip-8 (bZIP transcription factor 8)
- madf-10 (MADF domain-containing protein)
- dsl-1 (Delta-like protein dsl-1)
- eor-1 (C2H2-type domain-containing protein;Zinc finger protein)
- saeg-2 (Suppressor of activated egl-4 protein 2)
- lin-11 (Protein lin-11)
- ceh-32 (Homeobox protein ceh-32)
- egl-27 (Egg-laying defective protein 27;GATA-type domain-containing protein)
- nhr-171 (Nuclear receptor domain-containing protein)
- F16B12.6 (DUF7747 domain-containing protein)
- sma-9 (Transcription factor sma-9)
- dhhc-10 (Palmitoyltransferase)
- pha-4 (Defective pharyngeal development protein 4)
- ceh-21 (Homeobox protein ceh-21)
- dpy-31 (Zinc metalloproteinase dpy-31)
- ttx-3 (LIM/homeobox protein ttx-3)
- eef-1A.1 (Elongation factor 1-alpha)
- ceh-41 (Homeobox domain-containing protein)
- unc-130 (Forkhead box protein unc-130)
- B0310.2 (C2H2-type domain-containing protein;Putative zinc finger protein B0310.2)
- tlp-1 (Zinc finger protein tlp-1)
- elt-1 (GATA-type domain-containing protein;Transcription factor elt-1)
- lin-26 (Transcription factor lin-26)
- sup-37 (C2H2-type domain-containing protein)
- C50F7.5 (Basic proline-rich protein)
- nhr-69 (Nuclear hormone receptor family member nhr-69)
- ama-1 (DNA-directed RNA polymerase II subunit RPB1)
- nfyb-1 (Nuclear transcription factor Y subunit nfyb-1)
- nhr-49 (NR LBD domain-containing protein;Nuclear hormone receptor family member nhr-49)
- nhr-68 (NR LBD domain-containing protein;Nuclear hormone receptor family member nhr-68)
- pros-1 (Homeobox protein prospero homolog 1)
- egl-5 (Homeobox protein egl-5)
- lin-32 (Protein lin-32)
- T22C8.3 (C2H2-type domain-containing protein)
- nhr-23 (Nuclear hormone receptor family member nhr-23)
- R144.3 (C2H2-type domain-containing protein)
- ceh-36 (Homeobox protein ceh-36)
- ceh-43 (Homeobox domain-containing protein;Homeobox protein ceh-43)
- glp-1 (glp-1/Notch intracellular domain)
- mab-5 (Homeobox protein mab-5)
- C25D7.10 (TPT domain-containing protein)
- pal-1 (Homeobox protein pal-1)
- attf-4 (AT hook-containing protein attf-4)
- lin-39 (Homeobox protein lin-39)
- swsn-7 (ARID domain-containing protein;SWI/SNF chromatin remodeling complex subunit swsn-7)
- moe-3 (CCCH-type zinc finger protein moe-3)
- myrf-2 (Myelin regulatory factor homolog 2, N-terminal)
- die-1 (C2H2-type domain-containing protein)
- alr-1 (Homeobox ARX homolog alr-1)
- tbx-8 (T-box transcription factor tbx-8)
- tbx-9 (T-box transcription factor tbx-9)
- tbx-11 (Putative T-box protein 11)
- rbm-26 (C3H1-type domain-containing protein;RRM domain-containing protein)
- vab-7 (Homeobox protein vab-7)
- ceh-16 (Homeobox protein engrailed-like ceh-16)
- F21D5.9 (C2H2-type domain-containing protein)
- rad-54.L2 (Helicase ARIP4;Helicase ATP-binding domain-containing protein)
- sdz-28 (BTB domain-containing protein)
- ges-1 (Gut esterase 1)
- tps-2 (Alpha,alpha-trehalose-phosphate synthase;Trehalose-6-phosphate phosphatase C-terminal domain-containing protein)
- fkh-4 (Forkhead box protein fkh-4)
